Organism: Homo sapiens
Source: miEAA, miRWalk Diseases mature

microRNAs (1):
- hsa-miR-31-5p

microRNA set: Muscular Dystrophy Duchenne
